GO term: lactose catabolic process
Species: Escherichia coli K-12
Database: Gene Ontology annotations
Description: The chemical reactions and pathways resulting in the breakdown of lactose, the disaccharide galactopyranosyl-glucose.
Identifier: GO:0005990
Synonyms: lactose breakdown; lactose catabolism; lactose degradation
Parent terms: is a lactose metabolic process; is a disaccharide catabolic process
Aspect: biological process
Evidence codes: IBA biological aspect of ancestor; IMP mutant phenotype

Genes annotated directly (2):
- ebgA (evolved beta-D-galactosidase subunit alpha): involved in, IBA
- lacZ (beta-galactosidase): acts upstream of or within, IMP PMID:14022758 | involved in, IMP PMID:22475386; IBA
